Organism: Drosophila melanogaster
Source: TFLink, small- and large-scale evidence (part 2 of 2)

Targets, continued:
eIF3d1 eIF3f1 eIF3j eIF3k eIF3l eIF4A eIF4E1 eIF4E6 eIF4EHP eIF4G1 eIF4G2 eIF4H1 eIF5 eIF5B eIF5B-RB eIF6 Eip63E elg1 elm EloA EloB EloC Elp1 Elp2 Elp5
Elp6 Elys ema emb EMC10 EMC3 EMC4 EMC5 EMC6 EMC7 EMC8-9 ena enc EndoA EndoB EndoGI endos enok enok-RA ens ens-RA Ent1 Epg5 Eph Eph-RC
Ephrin epsilonCOP Ercc1 eRF1 eRF3 ergic53 Ero1L ERp44 ERp60 ERR esc Esyt2 Etf-QO Etfb Etl1 Ets96B Ets97D Evi5 ewg exd Exo84 exo84-RA exu ey fab1
Fadd Fak Fancd2 fand Fatp1 fax fbl Fbl6 Fbxo42 fdl Fdx2 FeCH Fem-1 Fen1 feo fh Fhos Fib Fibp Fim Fim-RC Fim-RD Fis1 Fit1 Fit2
Fkbp12 Fkbp39 Fkbp59 fl(2)d Flacc Flad1 FLASH flfl fliI fln flr flw Fmr1 foi FoxK Fpps fra fra-RA FRG1 frj Frl frtz fs(1)h fs(1)K10 fs(1)Yb
fsd Fsn fu FucT6 Fur1 fuz fwd fwe fz3 fz4 fzy g G9a GAA1 Gabat GABPI galectin galectin-RA Galk galla-1 galla-2 Galphai Galphao Galphaq Galphas
gammaCOP gammaTub37C GAPcenA Gapdh1 Gart garz GatA GATAd GatB GatC gbb Gbeta13F Gbeta76C GC1 gcl Gclc Gclm GCS1 GCS2alpha GCS2beta gdl Ge-1 Gef26-RC gek Gem2
Gem3 geminin Gen Gfat2 gft-RB gfzf Gga Ggamma1 gh06087 ghi gig Gint3 Girdin gish Git Gk1 Gk2 gkt GLaz GLaz-RA GlcAT-I GlcAT-S GlcT Glg1 GlnRS
glo Glo1 glu GluProRS Glyat GlyRS Glys GM130 Gmer GMF Gnf1 Gnpat Gnptab gny goe Golgin104 Gorab Gos28 Gp150 Gp150-RC Gp210 Gp93 Gpat4 Gpdh1 Gpdh3
Gpi1-RA gpp Gprk1 Gprk2 Gr63a Graf GramD1B Grasp65 grau Grip84 Grip91 gro grp Grp170 grsm Grx5 gs GstE13 GstE14 GstO1 GstT3 Gtp-bp Gtpx gudu Gug
gukh gw gwl GYC Gyc76C gzl H Hacd2 Hacl Hakai hang Haspin Hat1 hay HBS1 Hcf hd HDAC1 hdm hebe Hecw heix Hel25E Hel89B Helz
Hem HemK1 HemK2 heph her HERC2 Herc4 Herp Hers Hexim hfp hfw Hgsnat Hip1 Hipk Hira His2Av His3.3A His3.3B His4:CG31611 HisCl1 HisRS hiw Hmbs Hmgcr
Hmgs Hmt4-20 Hmu Hmu-RA hng1 hng2 HnRNP-K Ho hob hoip homer homer-RB hook hop HP5 HP5-RB Hph hpo hppy HPS4 Hr39 Hr78 Hr96 Hrb27C Hrb87F
Hrb98DE hrg hrm Hrs Hs6st Hsc70-3 Hsc70-4 Hsc70-5 Hsdl2 Hsepi Hsl Hsp110 Hsp60A Hsp68 Hsp83 HSPC300 htk HtrA2 hts htt Hus1-like HUWE1 Hyccin hyd Hydr1
Hyls1 hyx I-2 Ibf1 Ibf2 Ice1 Ice2 icln ida ida-RA idc Ide Idh3a Idh3b Idh3g Idi if ifc Ifrd1 IKKbeta IKKepsilon IleRS Ilk imd inaE
inc Incenp Ing3 Ino80 INPP5E InR IntS10 IntS12 IntS14 IntS2 IntS6 IntS9 Invadolysin Ip259 IPIP Ipk1 Ipk2 Ipp Irbp18 Irc ire-1-RC Ire1 Irp-1A Iru IscU
Isha isoQC Iswi Itgbn Itpr ix jagn janA janB jar Jarid2 Jasper jb JhI-21 jigr1 JIL-1 jing JMJD7 jog-RB Jon65Ai Jra jub jumu Jupiter jvl
Jwa Kap-alpha1 Kap3 Karybeta3 Kat60 kat80 katanin-60-RA kcc Kcmf1 Kdm2 Kdm3 Kdm4B Kdm5 kdn Kdsr Keap1 Kebab kel ken kermit key KFase Khc Khc-73 kibra
Kif3C kin17 kis kis-RA kis-RC klar Klp10A Klp31E Klp64D Klp67A Klp68D Klp98A Kmn2 koi koi-RA koko koko-RF Kpc1 Kpc2 Kr-h2 kra kri Krn KrT95D krz
ksh ksr kst kto Ku80 kug kuk kuk-RB Kul kune kuz Kyat kz l(1)10Bb l(1)G0004 l(1)G0289 l(1)G0320 l(2)05714 l(2)05714-RB l(2)09851 l(2)34Fd l(2)37Bb l(2)dtl l(2)k01209 l(2)k05819
l(2)k05819-RB l(2)k09022 l(2)k09848 l(2)k14505 l(2)not2 l(3)04053 l(3)05822 l(3)72Dn l(3)73Ah l(3)76BDm l(3)80Fg l(3)80Fj l(3)82Fd-RB l(3)82Fd-RG l(3)82Fd-RJ l(3)82Fd-RM l(3)82Fd-RN l(3)82Fd-RQ l(3)87Df l(3)psg2 La La2 Lac lace Lam
Lamp1 Lamtor1 Lamtor5 LanB1 lap Lap1 Lar lark larp Larp4B Larp7 Las Lasp lbk lbk-RA LBR Lcp9 Ldaf1 lds Leash lectin-22C lectin-24Db lectin-33A Lerp Lerp-RA
LeuRS-m levy Lhr lig lili lilli LIMK1 lin lin-52 Lint-1 Lint-O Liprin-alpha Lis-1 Lk6 Lkb1 lmgA lmgB Lmpt lncRNA:CR32368 Lnk Lnpk loco loj lok lost
LPCAT Lpin Lpt lqf lqfR Lrch LRP1 Lrp4 LRR Lrr47 Lrrk Lsm10 Lsm10-RA Lsm12a LSm3 LSm7 Ltn1 LTV1 lute lva lwr LysRS m-cup M1BP M6
Mad Mad1 mad2 maf-S Maf1 mago MagR magu mahe mahj mam MAN1 Manf Map205 Map60 MAPk-Ak2 Marf Marf1 mars mask Mat1 Mat89Ba mats Mau2 Max
mbc mbc-RA MBD-R2 Mbs Mbs-RA mbt Mccc1 Mcm10 Mcm2 Mcm5 Mcm6 Mco4 Mcr MCTS1 MCU mdcds_23070 Mdh2 mdlc me31B Med MED1 MED10 MED14 MED15 MED16
MED17 MED19 MED20 MED21 MED23 MED25 MED26 MED27 MED4 MED6 MED8 MED9 Mef2 mEFTs mEFTu1 Megf8 mei-217 mei-218 mei-38 mei-41 mei-P22 mei-P26 mei-S332 Meics meigo
Meltrin Membrin Men-b MEP-1 MESK2 MESR4 MESR4-RB MESR6 Mettl3 Mettl4 Mfap1 Mfe2 mfrn MFS10 MFS16 MFS17 Mgat1 Mgat2 Mgat4a mge mh Mhcl mi Mi-2 mib1
mib2 Mic26-27 Mical MICAL-like MICU1 Miga milt mim mindy3 Mink Mio-RE mip120 mip130 mip40 Miro Mis12 Mitofilin mkg-p Mkk4 MKP-4 Mkrn1 Mlc-c mldr mle MME1
Mms19 mms4 mmy mnb MnM Mnn1 Mo25 Mob2 Mob4 Moca-cyp Mocs1 Mocs2A Mocs2B mod mod(mdg4) Moe mof Mondo mor Mos Mpc1 Mpcp2 Mpp6 mRF1 MRG15
MrgBP Mrgn1 mri mrj mRNA-cap mRpL1 mRpL10 mRpL11 mRpL12 mRpL13 mRpL15 mRpL16 mRpL17 mRpL18 mRpL2 mRpL2-RA mRpL21 mRpL22 mRpL23 mRpL3 mRpL33 mRpL34 mRpL35 mRpL37 mRpL4
mRpL41 mRpL44 mRpL47 mRpL48 mRpL49 mRpL50 mRpL52 mRpL53 mRpL54 mRpL55 mRpS10 mRpS11 mRpS14 mRpS16 mRpS17 mRpS18A mRpS18C mRpS21 mRpS22 mRpS23 mRpS29 mRpS30 mRpS33 mRpS5 mRpS6
Mrtf Mrtf-RC mrva msb1l MSBP msd1 Msh6 msk msl-1 msl-3 msn msps Mst36Fa Mst36Fa-RA Mst85C Mt2 MTA1-like Mtap mtd MTF-1 mthl1 mthl14 mthl15 mthl2 mthl7
Mtl mtm Mtmr6 MtnA Mgtor Mtp MTPAP mts mtsh mu2 muc mud Mul1 Mur2B mura mura-RC mus101 mus101-RA mus301 mus312 muskelin mute Mvb12 Mvd Mvl
mxc mxc-RA Myb Mybbp1A myd Myd88 myo Myo31DF Myo61F MYPT-75D mys Mys45A Myt1 N Naa15-16 Naa20A Naa30A Naa35 Naa40 Naa60 Naa80 Nab2 Nacalpha nAChRbeta3 NaCP60E
nAcRbeta-21C-RB Nadk1b Nadk2 Nak NANS Nap1 NaPi-III NAT1 Naus Naxe Nbr Nca ncd nclb ncm Ncoa6 Nct ND-13B ND-15 ND-18 ND-19 ND-20 ND-23 ND-24 ND-30
ND-39 ND-49 ND-51 ND-75 ND-ACP ND-AGGG ND-B14 ND-B14.5A ND-B14.5B ND-B16.6 ND-B17 ND-B18 ND-B22 ND-B8 ND-MLRQ ND-MNLL ND-MWFE ND-SGDH Ndc1 Ndc80 Ndf Ndfip NdufA3 NdufV3 neb
Neb-cGP Nedd4 Nedd8 Nelf-A NELF-B Nelf-E Nemp Nep1 Nep7 Nepl8 nero nes nesd neur Nf-YA Nf-YC Nf1 NFAT NHP2 ninaG NiPp1 Nipped-A NitFhit NKAIN Nle
Nlp Nmd3 Nmda1 Nmnat nmo Nmt Nnf1a Nnf1b Nnk Noa36 nocte nod noi Non2 nonA nonA-l Nop17l nop5 Nop56 Nop60B nopo Nopp140 norpA not Not1
Not1-RE Not3 NP15.6 Npc1a Nph Npl4 Nprl3 Nrg nrm Nrx-IV Ns1 Ns2 NSD Nsf2 nsl1 nSMase Nt5a Nt5c ntc Ntf-2 Ntf-2r Ntmt NTPase NtR NtR-RA
Nuak Nubpl NUCB1 nudC nudE nuf nuf-RB Nuf2 Nufip Nufip-RA Nulp1 Nup107 Nup133 Nup153 Nup154 Nup160 Nup188 Nup205 Nup214 Nup35 Nup358 Nup37 Nup44A Nup50 Nup58
Nup62 Nup75 Nup93-1 Nup98-96 Nurf-38 nwk nwk-RA nxf2 Nxf3 O-fut2 oaf Obp47b Obp93a Ocrl Oda Oga Ogdh Ogg1 omd Opbp opm or Or67b Or9a Orai
orb orb-RA orb-RD Orc1 Orc3 Orc4 Orc5 ORF1 ORMDL Orp8 osa Osbp osi Ost48 OstDelta Ote ova ox oxt oys p115 p120ctn p120ctn-RA p190 p24-1
p38a p47 p53 P58IPK P5CDh1 P5cr P5cr-2 pAbp Pabp2 pad Paf-AHalpha pain Paip2 Pak Pak3 Pal1 pall pan PAN2 PAN3 Panx papi Papss Papss-RD par-6
Paris park pasha pasha-RA pasi2 Pask Past1 Past1-RB Pat1 Patj Patr-1 Patronin pav Pax Pax-RF pbl Pbp49 Pbp95 Pc Pcf11 Pcf11-RA pch2 PCID2 Pcif1 pcm
PCNA PCNA2 pcs pcx Pcyt1 PDCD-5 Pde11 Pde9 Pdha Pdhb Pdi Pdk Pdp Pdss2 PDZ-GEF Pect Pef PEK Pen pen-2 Pep Pex1 Pex10 Pex11 Pex11c
Pex12 Pex13 Pex14 Pex16 Pex19 Pex23 Pex3 Pez Pez-RA Pfdn1 Pfdn4 Pfdn5 Pfdn6 Pfrx Pfrx-RA pgant10 Pgant6 PGAP1 PGAP3 PGAP5 Pgi Pgk Pglym78 Pgm1 PGRP-LD
PGRP-LE PGS1 Phae1 Phax Phb1 PheRS-m Phf5a Phf7 PhKgamma PhKgamma-RA phr Phs phtf PI31 Pi3K21B Pi3K68D Pi3K92E Pi4KIIalpha Pi4KIIalpha-RB Pi4KIIIalpha pico pie Piezo Pif1 Pif1A
Pif1B PIG-B PIG-C PIG-H PIG-K PIG-Q PIG-S PIG-T PIG-V PIG-Wa PIG-Wb PIG-Z pigeon pim Pink1 Pino pins PIP4K pippin Pisd pit pita Pits Pitslre Pk92B-RC
Pka-C1 Pka-R1 Pka-R2 pkaap Pkc98E Pkn Plap Plc21C Pldn PlexA plexA-RB PlexB Pli pll Plod Plp plu plx PMCA Pmi PMP34 Pms2 pn Pngl PNKP
Pnn PNPase pnut Poc1 pod1 poe Pof PolA2 PolD3 POLDIP2 PolE2 PolG2 polo PolQ Polr1B Polr1E Polr1H Polr2A Polr2C Polr2E Polr2F Polr2H Polr2I Polr2J Polr2L
Polr2M Polr3A Polr3C Polr3H PolrMT PolZ1 Pomp Pop1 Pop2 Pop4 Pop5 por porin POSH Pp1-87B Pp1alpha-96A Pp2A-29B PP2A-B'-RC PP2A-B'-RK Pp2C1 ppan Ppat-Dpck Ppcdc Ppcs PpD3
ppk29 ppk5 ppl PPO3 Ppox PPP4R2r pps pps-RA Ppt1 Ppt2 pr prage PRAS40 Prat prd1 pre-mod(mdg4)-AA pre-mod(mdg4)-AB pre-mod(mdg4)-AD pre-mod(mdg4)-AE pre-mod(mdg4)-B pre-mod(mdg4)-C pre-mod(mdg4)-E pre-mod(mdg4)-G pre-mod(mdg4)-H pre-mod(mdg4)-I
pre-mod(mdg4)-J pre-mod(mdg4)-K pre-mod(mdg4)-L pre-mod(mdg4)-N pre-mod(mdg4)-O pre-mod(mdg4)-P pre-mod(mdg4)-T pre-mod(mdg4)-U pre-mod(mdg4)-V pre-mod(mdg4)-W pre-mod(mdg4)-X pre-mod(mdg4)-Y pre-mod(mdg4)-Z prel Prestin Prestin-RA prg Prim2 primo-1 PRL-1 prod prominin-like Prosalpha3 Prosalpha4 Prosalpha5
Prosalpha6 Prosalpha7 Prosap Prosbeta1 Prosbeta2R2 Prosbeta3 Prosbeta4 Prosbeta5 Prosbeta6 Prosbeta7 Prp18 Prp3 Prp31 Prp38 Prp40 Prp4k Prp5 Prp6 Prp8 Prtl99C prtp Prx2 Prx4 Prx5 Psa
Psa-RA Psa-RC Psf1 Psf2 Psf3 Psi Psn psq Pss pst pst-RE pths Ptip PTP-ER Ptp10D Ptp4E Ptp4E-RC Ptp52F Ptp61F Ptpmeg puc puf pug pum puml
Pur-alpha Pus1 Pus10 Pus7 put put-RA Pvr Pvr-RA Pvr-RF Pxt pygo PyK Pym pyx pzg QIL1 qkr54B qkr58E-1 qkr58E-2 qm qtc r r-l r2d2 Rab1
Rab11 Rab11-RB Rab14 Rab18 Rab2 Rab21 Rab21-RC Rab23 Rab26 Rab27 Rab30 Rab39 Rab4 Rab4-RB Rab40 Rab5 Rab6 Rab7 Rab8 Rab8-RA Rabex-5 RabGGTa RabX1 Rack1 Rad23
rad50 Rae1 Raf RAF2 RagC-D Rala RalGPS Ran Ranbp16 Ranbp21 RanBP3 RanBPM Rap1 Rap2l raptor raptor-RA ras Ras64B Ras85D RasGAP1 raskol Rassf RASSF8 Ravus Rbbp5
Rbcn-3A Rbcn-3B Rbf Rbf2 Rbfox1 Rbm13 Rbp1 Rbp1-like Rbp2-RB Rbpn-5 Rca1 Rcc1 Rcd-1 Rcd2 Rcd4 Rcd5 rdgA rdgBbeta rdx RecQ5 RecQ5-RB ReepA ReepB ref(2)P Ref1
REG Regnase-1 regucalcin regucalcin-RD Rel Remo rempA rept REPTOR retinin retm Rexo5 RfC3 RfC38 RfC4 rg Rga rgr rgr-RA Rh4 Rhau rhea rhea-RA Rheb Rho1
RhoBTB RhoGAP100F RhoGAP15B RhoGAP15B-RB RhoGAP19D RhoGAP1A RhoGAP54D RhoGAP68F RhoGAP71E RhoGAP92B RhoGAP93B RhoGAPp190 RhoGDI RhoGEF3 RhoGEF4 RhoU Ric ric8a Rich rictor Rif1 rig Rilpl Rim2 rin
Rint1 RIOK1 RIOK2 Rip11 Ripalpha rl Rlb1 Rlip Rm62 Rme-8 Rme-8-RA RN-tre RNASEK RNaseX25 Rnf11 Rnf146 RNF220 rngo rno Rnp4F RnpS1 RnrS ro Roc1a Roc2
rod Roe1 roh Rok Rop roq row Rox8 RPA1 Rpi RpL10 RpL10Ab RpL11 RpL12 RpL13A RpL14 RpL15 RpL17 RpL18A RpL19 RpL21 RpL22 RpL23 RpL23A RpL24
RpL24-like RpL26 RpL27 RpL27A RpL28 RpL29 RpL30 RpL31 RpL32 RpL34a RpL34b RpL35 RpL35-RA RpL35A RpL36 RpL36A RpL37-1 RpL38 RpL39 RpL4 RpL41 RpL5 RpL6 RpL7 RpL7-like
RpL7A RpL8 RpL9 RpLP0 RpLP0-like Rpn1 Rpn10 Rpn11 Rpn12 Rpn13 Rpn2 Rpn3 Rpn5 Rpn6 Rpn8 Rpn9 Rpp20 Rpp21 Rpp30 RpS10b RpS11 RpS12 RpS13 RpS14a RpS14b
RpS15 RpS15Aa RpS15Ab RpS16 RpS17 RpS18 RpS19a RpS2 RpS20 RpS21 RpS23 RpS24 RpS26 RpS27 RpS27A RpS28a RpS28b RpS29 RpS3 RpS30 RpS3A RpS4 RpS5a RpS6 RpS7
RpS8 RpS9 Rpt1 Rpt2 Rpt3 Rpt3R Rpt4 Rpt4-RA Rpt5 Rpt6 Rrp42 Rrp45 Rrp47 Rrp5 Rrp6 Rrp6-RB Rs1 Rtc1 RtcB Rtf1 RtGEF Rtnl1 Rtnl1-RD Rtnl2 rtv
Rubicon rudhira rumi rump rush rut rux RYBP S S1P S6k S6kII S6KL Sac1 Saf-B Saf6 Saf6-RA SAK Sam-S SamDC san Sans Sap-r Sap130 Sap30
Sap47 Sar1 Sara Sas-4 Sas-6 sav sax sax-RA sax-RB sba Sbds sbr Sc2 Sc2-RA SC35 SC35-RB SCaMC Scamp SCAR SCAR-RA SCCRO3 SCCRO4 Sce sced Scgbeta
Schip1 schlank Scm scny ScpX scra scramb1 scrib Scsalpha1 ScsbetaA ScsbetaG scu sd Sdc SdhA Sdhaf3 SdhB SdhBL SdhC SdhD sds22 Sec10 Sec13 Sec16 Sec20
Sec23 Sec24CD Sec3 Sec31 Sec6 Sec61alpha Sec61beta SEC61G1 Sec61gamma Sec63 Sec71 Sec8 Secp43 SecS sei sel SelG SelR SelT Sem1 Sema1b Sep4-RG Septin1 Septin2 Septin4
SERCA Serinc SerT sesB Set Set1 Set2 Set8 Setd3 Setx SF2 Sf3a1 Sf3a2 Sf3b1 Sf3b2 Sf3b3 Sf3b5 sfl Sfmbt Sfp26Ad Sfxn2 Sgf29 sgg sgl Sgt
Sgt1 SH3PX1 shams Shc shg shi shot shrb shtd shv sicily side-VII Sik3 sima simj Sin3A sina sinu sip3 Sirt1 Sirt2 Sirt4 Sirt7 Sirup siz
skd Ski6 Skp2 SkpA SkpB skpB-RA sktl sky sl Slbp Slc25A46a Sld5 sle slgA Slh sli Slik slim Slip1 SLIRP2 sll Slmap slmb slmo slo
sloth2 slpr Slu7 slv SMC1 SMC2 SMC3 SmD3 SmE smg Smg5 Smg6 smo Sms Smu1 Smurf Smyd4-4 Smyd5 snama Snap24 Snapin snf SNF4Agamma sno Snoo
Snoo-RD Snp Snr1 Snrk snRNP-U1-70K snRNP-U1-C SNRPG Snx1 Snx16 Snx27 Snx3 Socs16D Socs16D-RA Socs36E Sod1 Sod2 sofe solo sordd1 Sos sotv sov sowah sp3 spag
spartin spas Spase22-23 Spc105R Spc105R-RA Spc25 spd-2 spdi SpdS Spec2 spel1 spen Spf30 Spf45 spg Spg7 spi spict spin spirit Spn spn-B spn-E spn-F Spn-RA
Spn27A Spn88Eb spoon Spp SppL Spps Spred Sps1 Sps2 Spt Spt-I Spt20 spt4 Spt5 Spt6 Spt7 Spx sqd sqh Sqor squ sra Sras Src42A Src64B
SREBP Srg3 srl Srlp Srp14 Srp14-RB Srp19 Srp54 Srp54k Srp72 SRPK SRPK-RA SRPK-RB SRPK-RC Srrm1 Srrm234 srw Sry-alpha Sry-beta Sry-delta Ssdp Ssdp-RB Sse ssh Ssl1
ssp ssp2 ssp3 SsRbeta Ssrp sstn Ssu72 ssx sta Stat92E stck step sti stil Stim Sting Stip1 stl Stlk stmA strat Strip Stt3A Stt3B STUB1
stwl stx Su(dx) Su(fu) Su(H) su(Hw) Su(P) su(sable) Su(Tpl) Su(var)2-10 Su(var)2-10-RG Su(var)2-10-RI Su(var)2-HP2 Su(var)3-3 Su(var)3-7 Su(var)3-9 su(w[a]) Su(z)12 sub Sucb-RA sud1 sug Sulf1 Sumo sun
superdeath Sur-8 Surf1 Surf6 sut1 Svil svr sw swa SWIP Swip-1 Swt1 sxc Sxl Syb Synd syndapin Syngr Synj Sys1 Syt14 Syx13 Syx16 Syx17 Syx18
Syx1A Syx5 Syx6 Syx7 Syx8 T48 Tab2 tacc tacc-RA tacc-RE Taf1 Taf12 Taf13 TAF1B TAF1C-like Taf2 Taf3 Taf4 Taf6 Taf8 Taf9 Tailor Taldo tamo Tango1
Tango11 Tango14 Tango2 Tango5 Tango6 Tango9 tant tapas Tapdelta Targ3 Tasp1 tay Taz Tbc1d22 TBC1D23 TBC1D5 Tbc1d8-9 Tbcc Tbce Tbp Tcs3 Tctp Tdg Tdrd3 tea
tefu tej temp TER94 Tes tex TFAM Tfb1 Tfb4 Tfb5 TfIIA-L TfIIA-S TfIIB TfIIEalpha TfIIFalpha TfIIS Tg Tgi tgo TH1 THADA Thd1-RA tHMG1 tHMG2 thr
Tif-IA Tim10 Tim17b Tim22 Tim23 Tim8 Tim9a timeout tinc Tis11 tko tkv tkv-RA tkv-RC Tlk tlk-RC Tm1 TM9SF3 TM9SF4 Tmem18 Tmem214 Tmep Tmf tmod tmod-RA
tmod-RC TMS1-RA Tmtc3 Tmx3 Tnks Tnpo-SR toc toc-RF tok Tom20 Tom40 Tom7 Tomosyn Top1 Top2 Top3beta mTor Torsin tos TP53INP Tpc1 Tpi TpnC73F TppII Tpr2
Tpst Tpt tra tra2 tral TRAM Trap1 trbd trbl trc Trc8 trem Trf Trf2 Trf4-1 trio trio-RA trio-RE Trl trmt10a trmt44 Trmt61 Trp1 Trp1-RB Trpgamma
TrpRS trr Trs20 Trs31 trsn trx Trxr1 Tsc1 Tsen2 Tsen34 Tsf2 TSG101 Tsp26A Tsp42Ed Tsp42Ee Tsp86D Tsp96F Tsp97E Tspo tsr tst tsu Ttc19 Ttc7 Ttd14
tth Tti1 TTLL12 TTLL4A TTLL5 ttm50 ttv tty tub Tudor-SN tum tun Tusp Tusp-RC tweek twf twr tws Txl tzn U2A U2af38 U2af50 U3-55K U4-U6-60K
Uba1 Uba2 Uba3 Uba5 Ubc10 Ubc2 Ubc4 Ubc6 Ubc7 UbcE2H UbcE2M Ube3a Ube4B Ubi-p63E ubl UBL3 Ublcp1 Ubqn Ubr1 Ubr3 Uch-L5 Uck udd Uev1A Ufc1
Ufd1 Ufd4 Ufl1 Ufsp1 Ugalt Ugt316A1 Ulp1 unc unc-104 Unc-115a unc-119 unc-13 unc-13-RB unc-13-RC Unc-76 uncNacbeta unk Unr Upf1 Upf2 upSET Uqcc1 UQCR-11 UQCR-14 UQCR-6.4
UQCR-C1 UQCR-C2 UQCR-Q Use1 Usf Usf-RB ush usp Usp1 Usp10 Usp12-46 Usp15-31 Usp16-45 Usp2 Usp20-33 Usp32 Usp39 Usp47 Usp7 Utx Uxs Uxt uzip ValRS Vamp7
Vang vap vas Vav velo Veneno vers Vha100-1 Vha100-2 Vha13 Vha14-1 Vha16-1 Vha16-5 Vha26 Vha36-1 Vha44 Vha55 Vha68-1 Vha68-2 VhaAC39-1 VhaAC45 VhaM9.7-a VhaM9.7-b VhaM9.7-c VhaSFD
Vhl viaf vib vig vig2 vih vimar Vinc vir vlc vls Vml vnc Vps13D Vps16A Vps2 Vps28 Vps29 Vps33B Vps35 Vps37B Vps39 Vps4 Vps52 Vps53
Vps60 Vps8 Vrp1 Vrp1-RE vsg Vsp37A Vta1 vtd vtd-RA Vti1a Vti1b wac wake wap wapl wash WASp waw wcd wcy wda wdb wde Wdfy2 wdn
Wdr33 Wdr37 Wdr59 Wdr62 Wdr92 wds Wee1 wek wfs1 wge wkd wmd Wnk woc woc-RB wrd wrm2 wts wuho wus X11L x16 Xbp1 xit xmas
XNP Xpc XRCC1 yata yem Yeti Yif1 Yip1d1 yki Ykt6 YL-1 YME1L Ype yps yrt Ythdc1 Ythdf ytr z ZAP3 ZC3H3 Zdhhc8 zetaCOP zetaCOP-RA zf30C
Zfrp8 Zfrp8-RA Zif zip Zip102B Zip48C Zip88E Zip99C ZIPIC Ziz Zmynd8 Zn72D ZnT49B ZnT63C ZnT77C ZnT86D zpg Zpr1 zuc Zwilch Zyx

Transcription factor: Chro (Chromator)
